Organism: Rattus norvegicus
Source: Rat Genome Database disease ontology annotations
Evidence codes: ISO sequence orthology

Genes annotated directly (1):
- Gp1ba (glycoprotein Ib platelet subunit alpha): ISO from OMIM; ISO from ClinVar PMID:10089893

Disease: Bernard-Soulier syndrome type A2
A Bernard-Soulier syndrome characterized by autosomal dominant inheritance of mild to moderate bleeding tendency, thrombocytopenia, and an increased mean platelet size that has material basis in heterozygous mutations in the GP1BA gene on chromosome 17p.
Identifier: DOID:0111059
Synonyms: Bernard-Soulier syndrome, type A2, autosomal dominant; BSSA2
Parent terms: is a Bernard-Soulier syndrome
